C1orf43 (Homo sapiens): relations recorded in MSigDB transcription factor motif sets

C1orf43 has its expression controlled by AR; ARNT; ATF3; E2F1; E4F1; ELF1; FOXA1; FOXF2; FOXI1; FOXJ2; FOXO1; FOXO4; GFI1; JUN; KAT2B; KLF12; LEF1; MAX; MAZ; MEF2A; MEIS1; MYC; NR3C1; PAX3; PAX4.
C1orf43 has its expression controlled by POU3F1; RREB1; SP1; SREBF1; SRY; STAT5A; TFCP2; TFDP1.